Gene list: CRN1
Species: Saccharomyces cerevisiae
Database: YeastEnrichr library PPI Hubs BioGRID 2018
Set type: interaction partners of the named gene

Genes (106):
ACF2, ACT1, APL6, APP1, ARC40, ARP2, ARP3, ASR1, ATG1, BBC1, BCK1, BNI1, BRE2, CAJ1, CDC28, CDC7, COA4, COF1, CRN1, CSR1, CUS1, DHH1, DOT1, DPH1, ELF1,
GTT2, HCA4, HHT2, HIF1, HMO1, HTZ1, IFA38, IRC22, IRE1, KTI11, LAS17, LSP1, MAM33, MCM5, MED7, MLC1, MSK1, MSS51, MYO2, MYO4, NAB2, NAP1, NET1, NOP14, NUP133,
NUP145, NUP170, PIL1, PMT1, PNO1, PPH21, PST2, PWP1, PXA1, RAD1, RAD23, RAD33, RAD34, RFA1, RIM4, RRP5, RSP5, RTG2, RVS161, RVS167, SAM50, SAR1, SAT4, SAW1, SEC28,
SEC31, SEG1, SGV1, SIW14, SKP1, SPC72, SRB4, SRP40, SRS2, SSB1, SSB2, SUI1, SUP35, SUP45, SVL3, TCP1, TDP1, TED1, TIF2, TPA1, UBI4, UBP2, UBP6, VMA8, VTS1,
YCK1, YCK2, YCR043C, YPK1, YRA1, YSH1
